# mueller cell line

Organism: Homo sapiens
Source: Harmonizome dataset TISSUES Text-mining Tissue Protein Expression Evidence Scores
Set type: tissue
Association: protein-tissue associations from automated text-mining of biomedical literature
Measurement: association by text-mining

Mueller cells are astrocyte-like radial glial cells that extend vertically throughout the retina, although their nuclei are usually in the middle of the inner nuclear layer. (BRENDA Tissue and Enzyme Source Ontology, BTO_0003063)

Genes (15):
MLXIPL, MSI1, POU4F2, RLBP1, CCND3, NEUROD1, PAX6, SOCS3, SOX2, IRS1, LDLR, NES, GFAP, NOTCH1, STAT3
